short-chain fatty acid metabolic process
Homo sapiens, Harmonizome dataset GO Biological Process Annotations 2023

The chemical reactions and pathways involving fatty acids with a chain length of less than C6. (Gene Ontology, GO_0046459)

Link: http://amigo.geneontology.org/amigo/term/GO_0046459
Set type: biological process
Association: gene-biological process associations from curated gene annotations
Measurement: association by literature curation

Genes (7):
ACOT4 ACSM1 CRAT MCEE OXSM PCCA PCCB
